Organism: Homo sapiens
Source: ChEA3 tissue library, skin
Content: genes co-expressed with the factor in samples of this tissue

Co-expressed genes (300):
RP11-665E10.1, OPALIN, MMP26, RP11-14I2.2, RP11-404G16.2, TBATA, RP11-310K10.1, OR8K2P, RP11-12A20.8, IRF5P1, OR13A1, SRGNP1, MTND4P2, TRPC7, Z95704.3, GPR139, SAGE4P, AOX3P, SIGLECL1, FGF21, OR8D4, OR5J1P, HTR6, MEP1AP4, PABPC1P8,
FOXI2, RP11-1379J22.7, ENPP7P9, SPAG11A, RP11-688D15.2, RTP1, RP11-294C11.7, OPN1LW, TNP2, SBK3, PROP1, IGHV1OR16-1, C7orf33, OR8I1P, RP11-986E7.2, KLF2P3, RP4-630C24.1, WFDC9, TRPC6P1, NDUFA3P6, ZNF847P, CTD-2358C21.2, TSPY13P, UBQLN1P1, RP11-529A4.12,
CTA-369K23.1, COX6B1P2, TSPY1, RP1-13D10.2, RP11-88L20.1, IGHD3-16, AP005242.1, RP11-232A1.2, RP11-81A1.8, AC016696.1, NANOS2, CICP24, RPS12P10, RP11-747H12.1, ASB10, MRPS16P2, FEM1AP4, SLC25A20P1, CAPNS1P1, RP5-1014O16.9, NBEAP1, RP5-1014O16.1, CELA1, CLUHP1, OR1P1,
AC005626.3, REG3A, OR4A13P, AC079325.6, USP17L11, RP11-627K11.5, HBBP1, MARK2P14, RP11-432M8.5, CACNG3, RBMY2XP, RP11-597A11.3, REG1A, OR2A12, RP11-8L8.1, OR2M5, RP5-1025A1.2, CTC-369M3.1, HNRNPA3P5, MTCO1P30, ARAFP1, RP11-131M6.3, OR10D5P, OR5B2, RPL6P5,
VENTXP7, RP11-386M24.5, TUBA5P, AP000889.1, IL31, CNBD1, CEACAM20, OR5G1P, RP11-399L7.3, MTCO1P52, CTC-422A18.1, AC026369.1, RP11-632K21.6, WASF1P1, FKBP4P8, RP11-775E10.1, RP11-438O11.1, KRT18P16, SLC15A5, RP11-548K12.5, ACTR3BP2, RP11-203M5.6, NXPE2P1, RP11-393N21.1, CD177P1,
RP11-598O8.1, NBPF21P, AC017028.1, GRPEL2P3, MTCO2P32, RHO, CEACAMP5, LINGO4, DUX4L52, GABRB2, TSPY11P, CICP8, RP3-406A7.1, LCNL1, ATP5F1AP4, TKTL2, CH507-9B2.2, RP11-670N15.2, SRMP1, GPR152, PRR23D1, OR10C1, ITIH1, OR2T7, GP9,
CDK2AP2P2, TSPY8, RNF6P1, MOXD2P, RPS29P26, AF146191.8, CDC14C, RP11-504E21.1, PGBD4P1, CA5AP1, SALL1P1, RP11-419N10.5, RP3-369A17.2, IGHVIV-44-1, IGKV2-23, CICP17, AC136616.3, FAM180B, RP1-202I21.3, PRR23D2, SIGLEC28P, FAM90A24, KCNK10, OR2L9P, DUX4L16,
RBMY1A1, SPANXN1, ACTN3, AC026150.6, REG4, CRIPTOP5, YBX1P5, PHB1P20, SIX6, MC3R, CH507-254M2.6, SLC29A4P2, HTR3C, CTRB1, CTD-2557P19.4, CLUHP5, CACNG2, ATP6V1G1P2, CTC-260E6.7, LL22NC03-84E4.13, GLDCP1, RP11-146P2.1, ANHX, RP11-147B8.4, RP11-361M10.3,
TSPY12P, RP11-960H2.1, RP11-567B20.2, IGKV1D-37, AC018865.5, IMMP1LP3, LL22NC03-23C6.15, MESP1, TLR9, PTBP1P, CKS1BP5, TTTY25P, RP11-478C6.1, VN1R32P, TUBB7P, KRT125P, RNASEH1P1, OR4K7P, DMP1, PPP1R10P1, OR56A4, ABHD17AP8, TDRD6, OR5T2, CT476828.21,
CT476828.5, ARF1P1, CTB-60E11.11, FLRT1, RP11-321E2.6, ISM2, RP11-472G23.3, USP17L10, ATG3P1, OR2AE1, IGHV3-76, IL25, CIB3, RP11-1236K1.8, RP11-420K14.2, AC018712.2, NOL8P1, RP11-45H22.1, OR6Y1, CBLN2, RP11-91K8.4, C20orf173, RP11-293F5.8, REG3G, RP11-40B20.1,
RP11-92C4.4, MUC2, RP11-432M8.21, CTD-2267D19.7, MMP20, RP11-429O2.1, NPAP1P7, CKAP2P1, RP11-368M16.6, OR7E96P, HLA-DPA3, TRBV15, AC243790.1, AC006335.6, RP11-1315F8.2, OR13Z1P, AMHR2, ALOX15P2, HNRNPA1P9, OR5AN2P, PRSS29P, NXPH3, RP11-812E19.12, RP11-134E15.1, MTND5P32,
CDY2B, BPIFA4P, OR52Y1P, RP11-432M8.4, ANKRD60, RP1-298M8.1, OR5AP2, MAGEB6, RETNLB, IGKV2D-14, RP11-1100L3.4, RP11-449D8.3, EVX1, CCDC87, BEND3P2, RP11-12A20.7, RP11-274J2.1, GOLGA8T, OR2V1, SHC2, CUL4AP1, OPN4, CDY7P, TEX14BP, RP11-632K20.6

Transcription factor: ZNF385B (zinc finger protein 385B)
